Disease: non-syndromic X-linked intellectual disability ARX-related
Species: Mus musculus
Database: Alliance of Genome Resources disease annotations
Description: A non-syndromic X-linked intellectual disability characterized by moderate to profound intellectual disability with variable additional features that has material basis in hemizygous mutation in ARX on chromosome Xp21.3.
Identifier: DOID:0112021
Synonyms: ARX-related intellectual disability; INTELLECTUAL DISABILITY, X-LINKED, WITH OR WITHOUT SEIZURES, ARX-RELATED; MRX29; MRX32; MRX33; MRX38
Parent terms: is a non-syndromic X-linked intellectual disability; is a X-linked recessive disease
Evidence codes: IEA electronic annotation

Associated genes (1):
- Arx (aristaless related homeobox): implicated via orthology, IEA based on ARX (Hsa)
